Organism: Caenorhabditis elegans
Source: WormEnrichr library Anatomic Associations WormBase 2018
Set type: genes associated with an anatomical structure

Genes (28):
sur-2 dre-1 egl-18 plx-1 mom-2 cki-2 let-765 cwn-2 lin-17 sel-2 cdf-1 eps-8 alx-1 eor-2 ddb-1 W05B10.4 lin-12 ect-2 smp-1 ceh-20 daf-12 dep-1 vang-1 lin-36 mir-84
egl-17 eor-1 dab-1

Set: vulval cell(WBbt:0004477)
